myosin II complex
Bos taurus, Gene Ontology annotations

A myosin complex containing two class II myosin heavy chains, two myosin essential light chains and two myosin regulatory light chains. Also known as classical myosin or conventional myosin, the myosin II class includes the major muscle myosin of vertebrate and invertebrate muscle, and is characterized by alpha-helical coiled coil tails that self assemble to form a variety of filament structures.

Identifier: GO:0016460
Parent terms: is a myosin complex
Child terms with annotated genes: muscle myosin complex (1)
Aspect: cellular component
Evidence codes: IBA biological aspect of ancestor; IDA direct assay; IEA electronic annotation

Genes annotated directly (4):
- MYH14 (myosin heavy chain 14): part of, IEA
- MYH9 (myosin heavy chain 9): part of, IBA; IEA
- MYL12B (myosin, light chain 12B, regulatory): part of, IBA; IEA
- MYL12A (myosin, light chain 12A, regulatory, non-sarcomeric): part of, IDA PMID:24072716; IBA

Genes annotated directly: part of, IBA (11):
- MYL1 (myosin light chain 1)
- MYH8 (myosin heavy chain 8)
- A0A3Q1M4D4
- MYH2 (myosin heavy chain 2)
- MYH10 (myosin heavy chain 10)
- MYH1 (myosin heavy chain 1)
- MYL6 (myosin light chain 6)
- MYH4 (myosin heavy chain 4)
- MYL3 (myosin light chain 3)
- MYO18B (myosin XVIIIB)
- MYH7 (myosin heavy chain 7)

Further genes annotated to more specific terms (1):
- MYH11 (myosin heavy chain 11)
